Organism: Gallus gallus
Source: Gene Ontology annotations
Aspect: biological process
Evidence codes: IEA electronic annotation

Genes annotated directly (1):
- MYOCD (myocardin): involved in, IEA

Further genes annotated to more specific terms (5):
- EPHB1 (EPH receptor B1)
- GPC1 (glypican 1)
- MSTN (myostatin)
- SDC4 (syndecan 4)
- SIX5 (SIX homeobox 5)

GO term: negative regulation of skeletal muscle cell differentiation
Any process that stops, prevents or reduces the frequency, rate or extent of skeletal muscle cell differentiation.
Identifier: GO:2001015
Parent terms: is a negative regulation of cell differentiation; is a regulation of skeletal muscle cell differentiation
Regulates: negatively regulates skeletal muscle cell differentiation
Child terms with annotated genes: negative regulation of satellite cell differentiation (5)
